Organism: Homo sapiens
Source: miEAA, miRPathDB GO Biological process mature

microRNAs (2):
- hsa-miR-138-5p
- hsa-miR-127-3p

microRNA set: acylglycerol catabolic process
